Organism: Xenopus laevis
Source: Alliance of Genome Resources disease annotations
Evidence codes: IEA electronic annotation

Associated genes (4):
- cfb.S (complement factor B S homeolog): implicated via orthology, IEA based on CFB (Hsa)
- cfh.S (complement factor H S homeolog): implicated via orthology, IEA based on CFH (Hsa)
- cfb.L (complement factor B L homeolog): implicated via orthology, IEA based on CFB (Hsa)
- cfh.L (complement factor H L homeolog): implicated via orthology, IEA based on CFH (Hsa)

Further genes annotated to more specific terms (8):
col2a1.L, col2a1.S, cxcl8a.L, cxcl8a.S, il10.L, il10.S, il6.L, il6.S

Disease: choroiditis
Inflammation of the choroid.
Identifier: DOID:11406
Parent terms: is a posterior uveitis; is a choroid disease
Child terms with annotated genes: chorioretinitis (8)
